Decreased Cellular Sensitivity To Gamma-Irradiation MP:0003207
Mus musculus, Enrichr library MGI Mammalian Phenotype Level 4 2024

Set type: genes associated with a phenotype
Resource: http://www.informatics.jax.org/

Genes (18):
- Cycs (cytochrome c, somatic)
- Trp53 (transformation related protein 53)
- Hells (helicase, lymphoid specific)
- Perp (PERP, TP53 apoptosis effector)
- Rad51d (RAD51 paralog D)
- Bbc3 (BCL2 binding component 3)
- Ptpn6 (protein tyrosine phosphatase, non-receptor type 6)
- Gpx1 (glutathione peroxidase 1)
- TNFRSF10A
- Per2 (period circadian clock 2)
- Hint1 (histidine triad nucleotide binding protein 1)
- Casp9 (caspase 9)
- Mdm4 (MDM4 regulator of p53)
- Atm (ataxia telangiectasia mutated)
- Stk38 (serine/threonine kinase 38)
- Cul9 (cullin 9)
- Map2k6 (mitogen-activated protein kinase kinase 6)
- Chek2 (checkpoint kinase 2)
